Disease: myopathy, lactic acidosis, and sideroblastic anemia 1
Species: Mus musculus
Database: Rat Genome Database disease ontology annotations
Description: A myopathy, lactic acidosis, and sideroblastic anemia that has material basis in homozygous or compound heterozygous mutation in PUS1 on 12q24.
Identifier: DOID:0111185
Synonyms: MLASA1; PUS1-RELATED CONDITION
Parent terms: is a myopathy, lactic acidosis, and sideroblastic anemia
Evidence codes: IAGP association of genotype and phenotype; ISO sequence orthology

Genes annotated directly (1):
- Pus1 (pseudouridine synthase 1): IAGP from MouseDO; ISO from OMIM; ISO from ClinVar PMID:17056637
